Disease: hypochondroplasia
Species: Rattus norvegicus
Database: Alliance of Genome Resources disease annotations
Description: An osteochondrodysplasia that has material basis in mutation in the FGFR3 gene which affects ossification of cartilage and results in short limb dwarfism.
Identifier: DOID:0080041
Synonyms: HCH; hypochondrodysplasia
Parent terms: is a autosomal dominant disease; is a osteochondrodysplasia; is a Congenital Limb Deformities; is a Lordosis; is a Dwarfism
Evidence codes: IEA electronic annotation

Associated genes (1):
- Fgfr3 (fibroblast growth factor receptor 3): implicated via orthology, IEA based on FGFR3 (Hsa), Fgfr3 (Mmu)
